# calcium ion binding (GO:0005509)

Organism: Danio rerio
Source: FishEnrichr library GO Molecular Function 2018
Set type: genes annotated to a Gene Ontology molecular function

Genes (138):
- aif1l (allograft inflammatory factor 1 like)
- alox12 (arachidonate 12-lipoxygenase)
- asah2 (N-acylsphingosine amidohydrolase 2)
- atp2a1 (ATPase sarcoplasmic/endoplasmic reticulum Ca2+ transporting 1)
- calb1 (calbindin 1)
- calb2a (calbindin 2a)
- calb2b (calbindin 2b)
- calm1a (calmodulin 1a)
- calml4a (calmodulin like 4a)
- calml4b (calmodulin like 4b)
- calua (calumenin a)
- calub (calumenin b)
- caprin1a (cell cycle associated protein 1a)
- casq1a (calsequestrin 1a)
- casq1b (calsequestrin 1b)
- casq2 (calsequestrin 2)
- ccdc47 (coiled-coil domain containing 47)
- cdh1 (cadherin 1, type 1, E-cadherin (epithelial))
- cdh10a (cadherin 10, type 2a (T2-cadherin))
- cdh11 (cadherin 11, type 2, OB-cadherin (osteoblast))
- cdh12a (cadherin 12a)
- cdh13 (cadherin 13, H-cadherin (heart))
- cdh15 (cadherin 15, type 1, M-cadherin (myotubule))
- cdh16 (cadherin 16, KSP-cadherin)
- cdh17 (cadherin 17, LI cadherin (liver-intestine))
- cdh18a (cadherin 18, type 2a)
- cdh18b (cadherin 18, type 2b)
- cdh19 (cadherin 19, type 2)
- cdh2 (cadherin 2, type 1, N-cadherin (neuronal))
- cdh26
- cdh27 (cadherin 27)
- cdh28 (cadherin 28)
- cdh31 (cadherin 31)
- cdh4 (cadherin 4, type 1, R-cadherin (retinal))
- cdh5 (cadherin 5)
- cdh6 (cadherin 6)
- cdh7a (cadherin 7a)
- cdh8 (cadherin 8)
- cemip2 (cell migration inducing hyaluronidase 2)
- cetn2 (centrin 2)
- cetn3 (centrin 3)
- cetn4 (centrin 4)
- efcab11 (EF-hand calcium binding domain 11)
- esyt1a (extended synaptotagmin 1a)
- esyt1b (extended synaptotagmin 1b)
- esyt2a (extended synaptotagmin 2a)
- esyt2b (extended synaptotagmin 2b)
- esyt3 (extended synaptotagmin 3)
- fat1a (FAT atypical cadherin 1a)
- guca1aa (guanylate cyclase activator 1Aa)
- guca1ab.1 (guanylate cyclase activator 1Ab.1)
- guca1b (guanylate cyclase activator 1B)
- guca1c (guanylate cyclase activator 1C)
- guca1d (guanylate cyclase activator 1d)
- guca1g (guanylate cyclase activator 1g)
- icn (ictacalcin)
- itpr1b (inositol 1,4,5-trisphosphate receptor, type 1b)
- itpr2 (inositol 1,4,5-trisphosphate receptor, type 2)
- itpr3 (inositol 1,4,5-trisphosphate receptor, type 3)
- LOC100329245 (cadherin-7)
- mctp1a (multiple C2 domains, transmembrane 1a)
- mctp1b (multiple C2 domains, transmembrane 1b)
- mctp2a (multiple C2 domains, transmembrane 2a)
- mctp2b (multiple C2 domains, transmembrane 2b)
- melk (maternal embryonic leucine zipper kinase)
- micu1 (mitochondrial calcium uptake 1)
- otofa (otoferlin a)
- pcdh19 (protocadherin 19)
- pla2g4aa (phospholipase A2, group IVAa (cytosolic, calcium-dependent))
- pla2g4ab (phospholipase A2, group IVAb (cytosolic, calcium-dependent))
- pla2g4f
- pvalb1 (parvalbumin 1)
- pvalb2 (parvalbumin 2)
- pvalb3 (parvalbumin 3)
- pvalb4 (parvalbumin 4)
- pvalb5 (parvalbumin 5)
- pvalb6 (parvalbumin 6)
- pvalb7 (parvalbumin 7)
- pvalb8 (parvalbumin 8)
- pvalb9 (parvalbumin 9)
- rcn1 (reticulocalbin 1, EF-hand calcium binding domain)
- rcn2 (reticulocalbin 2)
- rcn3 (reticulocalbin 3, EF-hand calcium binding domain)
- rcvrn2 (recoverin 2)
- rgn (regucalcin)
- ryr1a (ryanodine receptor 1a (skeletal))
- ryr1b (ryanodine receptor 1b (skeletal))
- ryr2b (ryanodine receptor 2b (cardiac))
- ryr3 (ryanodine receptor 3)
- scgn (secretagogin, EF-hand calcium binding protein)
- sdf4 (stromal cell derived factor 4)
- si:ch73-55i23
- si:dkey-30c15
- si:rp71-17i16
- slc25a24 (solute carrier family 25 member 24)
- sparc (secreted protein, acidic, cysteine-rich (osteonectin))
- sparcl1 (SPARC-like 1)
- sparcl2 (SPARC-like 2)
- spock2 (SPARC (osteonectin), cwcv and kazal like domains proteoglycan 2)
- spock3 (SPARC (osteonectin), cwcv and kazal like domains proteoglycan 3)
- stim1a (stromal interaction molecule 1a)
- stim1b (stromal interaction molecule 1b)
- stim2a (tromal interaction molecule 2a)
- stim2b (stromal interaction molecule 2b)
- syt10 (synaptotagmin X)
- syt11a (synaptotagmin XIa)
- syt11b (synaptotagmin XIb)
- syt12 (synaptotagmin XII)
- syt13 (synaptotagmin XIII)
- syt15 (synaptotagmin XV)
- syt17 (synaptotagmin XVII)
- syt1a (synaptotagmin Ia)
- syt1b (synaptotagmin Ib)
- syt2a (synaptotagmin IIa)
- syt3 (synaptotagmin III)
- syt4 (synaptotagmin IV)
- syt5a (synaptotagmin Va)
- syt5b (synaptotagmin Vb)
- syt6a (synaptotagmin VIa)
- syt6b (synaptotagmin VIb)
- syt7a (synaptotagmin VIIa)
- syt7b (synaptotagmin VIIb)
- syt8 (synaptotagmin VIII)
- syt9a (synaptotagmin IXa)
- syt9b (synaptotagmin IXb)
- tnnc1a (troponin C type 1a (slow))
- tnnc1b (troponin C type 1b (slow))
- tnnc2.2 (troponin C2, fast skeletal type, tandem duplicate 2)
- tnnt1 (troponin T type 1 (skeletal, slow))
- tnnt2a (troponin T type 2a (cardiac))
- tnnt2b (troponin T type 2b (cardiac))
- tnnt2c (troponin T2c, cardiac)
- tnnt2d (troponin T2d, cardiac)
- tnnt2e (troponin T2e, cardiac)
- tnnt3a (troponin T type 3a (skeletal, fast))
- tnnt3b (troponin T type 3b (skeletal, fast))
- tpt1 (tumor protein, translationally-controlled 1)
- zgc:101699 (zgc:101699)
